# MAFA

Organism: Homo sapiens
Source: Enrichr library Enrichr Submissions TF-Gene Coocurrence
Set type: genes that most often occur with a transcription factor in gene lists submitted by users
Resource: http://amp.pharm.mssm.edu/Enrichr

Genes (299):
ID2, MLXIPL, SMIM29, RARA, LHFPL3, CDKN1C, FOXC2, IRS2, TMOD1, HOXC13, SCARF2, LOXL2, MSX2, JUNB, MN1, POU4F1, FOSL1, TNRC18, GRM4, RRAGD, KCNH4, TBX1, BCL11B, BHLHE40, SYNM,
ADM, ATP2A3, SLC30A3, FOXO1, CDH22, PAX6, LRRC10B, ATOH8, RXRG, CEBPA, C1QL1, IER3, KLF10, ZFP36L1, KAZALD1, EGR4, CADM1, PLAGL1, DLX2, ADGRB1, CXCR4, RTN4RL1, NPTX2, GATA2, TNS1,
CKB, LRIG1, NEFH, NGFR, NR4A2, CBX4, PTPRU, SIX2, CXXC5, FOSL2, HSPA1B, HIC1, HOOK1, ID3, PPP1R1B, ITM2C, NR5A1, HRK, SGK3, GATA3, FAM222A, GPR153, NCOA3, PPP1R1A, DLK1,
BMP7, RGS16, TINAGL1, IGFBP5, IER5, EGR1, IER5L, PLXND1, KLF5, NCOR2, CELSR1, POU3F3, PCDH1, ANK1, ADRA2C, ABCA1, PTP4A3, PRDM1, COL5A1, MYC, ID4, ZFPM1, MYH14, TRIB3, JUN,
NKX61, PIM1, EGR3, PDGFA, PRG2, HES1, NEURL1, RASD1, LMO2, PITX1, BHLHE41, CEBPD, LFNG, FBXO32, CRIP2, MT2A, UNC5B, WNT11, ZFHX3, CITED4, CXCL10, MNX1, GATA6, CEBPB, TFAP2A,
GDF15, STC2, FBXL16, SMAD6, CRLF1, DLC1, HHAT, GADD45B, FGFR3, NDRG1, DLX3, BARX1, CYP1B1, CACNA1H, SCRT1, KLF4, TENT5C, ATF3, CREB3L1, GSE1, MAFB, SERPINB8, HSPB1, SPHK1, TIMP2,
MYCN, DLGAP3, FOXC1, NRARP, TFAP2C, SGK1, NR4A1, KIF26A, AHNAK, IRX3, CADPS2, SIM2, OTULINL, CBFA2T3, KLF15, NFIX, KCNMA1, SORCS2, NES, SYT7, MELTF, EBF3, DUSP1, COL1A1, DDIT4,
EPPK1, IGF2, VSIG2, COL2A1, FOSB, FZD9, TBX3, PDX1, AMN, CLU, WNT9A, GLI2, ONECUT1, FOS, FSCN1, NFATC2, TXNIP, PAX2, WNT4, BCL6, FADS1, CDK5R2, OSER1, CHRM4, NRXN2,
EGR2, CHD6, BAIAP2, ARL4C, EEF1A2, NR4A3, NR2F2, ADRA2A, KLF13, TBX2, EPAS1, CAMK2B, ZIC2, NFATC1, TRPM2, GRIN1, CASZ1, MEIS2, ZFP36, SOX18, ABLIM2, HOOK2, SLC6A2, RAP1GAP, SIX1,
NKX21, MTSS1, LPAR1, HS6ST1, NEUROD1, ESPN, SOCS3, ARC, ONECUT2, TUBB3, MAPT, KLF2, KCNC3, GBX2, MAF, NOTUM, DLL4, LMX1B, EPHB3, SOX8, DUSP4, POLR2D, EFNB2, EPHX1, CDKN1A,
CDH4, PLEC, TESC, MLF2, SOCS2, PRDM16, OBSCN, HEY1, GADD45G, EFNA2, WNT7B, SHISA2, HAP1, LHX2, MSX1, ID1, SFN, EGLN3, TGFBR3, VEGFA, SOCS1, CUX1, NRN1, POU3F1, TPPP,
INSM1, BTG2, GNG4, FZD7, VGF, MRTFA, JUND, NPPC, NPTX1, IGFBP3, PLXNA2, FOXO6, CACNA1A, SNAI1, PXDN, FST, EOMES, FGFR1, AURKB, FOXQ1, INHBB, RHBDL3, SOX9, PITX2
